Signature: Colon_Mariadason03_308genes
Species: Homo sapiens
Database: GeneSigDB
Description: Table 4 Genes correlated with 1 æM CPT-induced apoptosis a Gene also significantly correlated (in the same orientation) with 5 æM 5-FU-induced apoptosis.
Tissue: Colon
Study organism: Human
Platform: Custom cDNA Array
Source paper: PMID 14695196, Table41

Genes (230):
ABCB1, AC008810.1, ACBD3, ACLY, ACP6, AGPS, ALDH1A1, AMFR, ANKFY1, ANKRD22, AOC2, APLP2, APOH, APTX, AQP1, ARC, ARG2, ARL6IP1, ARL8B, ASCC2, ATP1B3, ATP5F1B, ATP8A1, ATXN10, AVL9,
BAP1, C14orf119, CACNB2, CAD, CAPN7, CASP3, CBFB, CCDC80, CCL16, CCNA2, CCNF, CCT8, CDC50B, CDK6, CDK7, CELSR2, CEP55, CEP83, CGRRF1, CLASP2, CLTB, CNIH4, CNPY2, COCH, CORO1A,
CORT, CRY1, CSNK1E, DAG1, DBP, DEPDC1B, DSCR4, DSTYK, DTWD1, EAPP, EFCAB13, EGR2, EGR3, EIF3H, EIF5, EPHB4, EVI5, F2, FADS1, FAM133A, FBLN1, FBXO32, FCGRT, FGFBP1, FNDC3B,
FOXC1, FPR3, GAA, GEMIN2, GINS3, GLOD4, GLRX, GLT8D1, GMFB, GNAI3, GOLM1, GREB1, GRTP1, GSTM2, HAPSTR1, HCCS, HDAC1, HGF, HIRA, HMCES, HNF1B, HNRNPH1, HNRNPH3, HNRNPR, HS3ST3B1,
HSPA8, ICAM5, IFNAR1, ISCA1, ISG20, KANK1, KAT5, KCNJ8, KIDINS220, KLHDC2, KRT18, LAD1, LAMC1, LARS2, LONRF1, LPAR2, LPAR6, LRRC23, LSM1, LSM3, LST1, LTBP1, LYAR, LYZ, MAP4,
MAPK13, MAPK1IP1L, MAPK8IP1, MAPKAPK3, MBOAT2, MED9, MEF2C, MGAT3, MGST1, MIER1, MITF, MKNK1, MPV17, MRPL42, MRPS7, MST1, MTHFD1, MUC15, MYL6B, NAE1, NAGA, NAPA, NEK9, NFATC3, NIPAL2,
NNAT, NOMO3, NR0B2, NUCLEOLIN, NUP93, NUTF2, NVL, OAT, OGDHL, ORC2, PAPSS1, PCNX1, PCNX4, PDE4D, PERP, PHLDA2, PLD2, PLXNC1, PNN, PRDX2, PRKCA, PRPS2, PSIP1, PWP2, RAB9A,
RAD23B, RBM18, RFX2, RLN2, RND3, RPL27A, RPL28, RPS6, RTCB, RYBP, S100P, SEC14L5, SEC23A, SEMA7A, SEPTIN11, SERPINB1, SFPQ, SHC2, SLC11A2, SLC22A1, SLC25A3, SLC30A7, SLC67A1, SLC7A5, SPATA20,
SPIN1, SPINK1, SPTLC1, SST, TCF4, TCN2, TCOF1, THBS1, TLN2, TMEM50B, TRAM2, TREML2, TRIM45, TRIP13, TSHZ2, TTC3, TTL, TTLL12, TUBA3D, UBE2J1, UCHL1, UGGT2, UTS2B, WBP1L, WSB1,
YWHAH, ZC3H14, ZER1, ZHX3, ZNF532
